# SOX15 (SRY-box transcription factor 15)

Organism: Homo sapiens
Source: TFLink, small- and large-scale evidence

Targets (3):
- CELF2 (CUGBP Elav-like family member 2)
- MTF2 (metal response element binding transcription factor 2)
- NOTCH1 (notch receptor 1)
